positive regulation of thyroid hormone generation
Canis lupus familiaris, Gene Ontology annotations

Any process that activates or increases the frequency, rate or extent of thyroid hormone generation.

Identifier: GO:2000611
Parent terms: is a positive regulation of hormone metabolic process; is a regulation of thyroid hormone generation
Regulates: positively regulates thyroid hormone generation
Aspect: biological process
Evidence codes: IEA electronic annotation; ISS sequence or structural similarity

Genes annotated directly (3):
- GATA3 (GATA binding protein 3): involved in, IEA
- PAX8 (paired box 8): involved in, ISS
- SLCO1C1 (solute carrier organic anion transporter family member 1C1): involved in, IEA
